# MP_ABNORMAL_BONE_COLLAGEN_FIBRIL_MORPHOLOGY

Organism: Mus musculus
Source: MSigDB 2026.2.Mm, Mammalian Phenotype Ontology

any structural anomaly of the connective tissue bundles in the extracellular matrix of bone tissue that are composed of collagen, and play a role in tissue strength and elasticity

Members (9):
Suco, Ano5, Fkbp10, Col1a1, Prdm5, Bgn, P3h1, P3h4, Mecom

Exact source: MP:0011642
